Kinase: HPK1/MAP4K1
Species: Homo sapiens
Database: PTMsigDB
Category: kinase substrate sites curated by PhosphoSitePlus

Substrates and sites (5):
- CARD11 (caspase recruitment domain family member 11): S558; S556
- LCP2 (lymphocyte cytosolic protein 2): S376
- MAP3K11 (mitogen-activated protein kinase kinase kinase 11): S281
- MAP4K1 (mitogen-activated protein kinase kinase kinase kinase 1): T165
- PSMD2 (proteasome 26S subunit ubiquitin receptor, non-ATPase 2): S361
